PMC2975092__F6
Homo sapiens, Harmonizome dataset PFOCR Pathway Figure Associations 2024

Biological interaction between glucose and genes up- (light grey) or down-regulated (white) in primary hepatic stellate cells after overexpression of Smad7 (Pathway Figure Optical Character Recognition, )

Study: PMC2975092
Link: https://pfocr.wikipathways.org/figures/PMC2975092__F6.html
Set type: pathway
Association: protein-pathway associations extracted from figures in published literature
Measurement: association by literature curation

Genes (16):
- NR2F1 (nuclear receptor subfamily 2 group F member 1)
- LPL (lipoprotein lipase)
- HGF (hepatocyte growth factor)
- EPHX1 (epoxide hydrolase 1)
- SMAD7 (SMAD family member 7)
- PFKP (phosphofructokinase, platelet)
- PTK2 (protein tyrosine kinase 2)
- VEGFA (vascular endothelial growth factor A)
- CYP2E1 (cytochrome P450 family 2 subfamily E member 1)
- AKAP12 (A-kinase anchoring protein 12)
- HK2 (hexokinase 2)
- IGFBP3 (insulin like growth factor binding protein 3)
- ENO2 (enolase 2)
- EIF4EBP1 (eukaryotic translation initiation factor 4E binding protein 1)
- CRYAB (crystallin alpha B)
- CNN1 (calponin 1)
